Organism: Homo sapiens
Source: Alliance of Genome Resources disease annotations
Evidence codes: IAGP association of genotype and phenotype; IEA electronic annotation; IEP expression pattern

Associated genes (4):
- MYH10 (myosin heavy chain 10): implicated via orthology, IEA based on zip (Dme)
- MYH11 (myosin heavy chain 11): implicated via orthology, IEA based on zip (Dme)
- MYH14 (myosin heavy chain 14): implicated via orthology, IEA based on zip (Dme)
- MYH9 (myosin heavy chain 9): implicated, IAGP PMID:11935325; IAGP PMID:11752022; IAGP PMID:16806139; 1 more | marker, IEP PMID:16806139 | implicated via orthology, IEA based on Myh9 (Mmu), zip (Dme)

Disease: MYH-9 related disease
A blood platelet disease that has material basis in mutations in the MYH9 gene. It is characterized by thrombocytopenia, enlarged platelets, sensorineural hearing loss and presenile cataract.
Identifier: DOID:0060651
Synonyms: Alport syndrome with leukocyte inclusions and macrothrombocytopenia; Alport syndrome with macrothrombocytopenia; APSM; autosomal dominant MYH9 spectrum disorders; BDPLT6; bleeding disorder, platelet-type, 6
Parent terms: is a sensorineural hearing loss; is a thrombocytopenia; is a blood platelet disease
Child terms with annotated genes: autosomal dominant nonsyndromic deafness 17 (1)
